# Schindler disease type 1

Organism: Rattus norvegicus
Source: Alliance of Genome Resources disease annotations
Evidence codes: IEA electronic annotation

A Schindler disease characterized by infantile onset of neuroaxonal dystrophy that has material basis in homozygous or compound heterozygous mutation in the NAGA gene on chromosome 22q13.2.

Associated genes (1):
- Naga (alpha-N-acetylgalactosaminidase): implicated via orthology, IEA based on NAGA (Hsa)

Identifier: DOID:0112318
Synonyms: Alpha-Galactosidase B Deficiency; Alpha-Galnac Deficiency, Schindler Type; Alpha-N-acetylgalactosaminidase deficiency, type 1; Alpha-N-Acetylgalactosaminidase Deficiency, Type I; Angiokeratoma Corporis Diffusum-Glycopeptiduria; Galb Deficiency
Parent terms: is a Schindler disease; is a neuroaxonal dystrophy
